# Hormones

Organism: Homo sapiens
Source: Harmonizome dataset CTD Gene-Chemical Interactions
Set type: chemical
Association: gene-chemical associations by manual literature curation
Measurement: association by literature curation

Originally referring to an endogenous compound that is formed in specialized organ or group of cells and carried to another organ or group of cells, in the same organism, upon which it has a specific regulatory function, the term is now commonly used to include non-endogenous, semi-synthetic and fully synthetic analogues of such compounds. (Chemical Entities of Biological Interest Ontology, CHEBI_24621)

Genes (1):
LIPE

Link: http://ctdbase.org/detail.go?type=chem&acc=D006728
